Organism: Mus musculus
Source: MSigDB 2026.2.Mm, GO biological process

Members (59):
Pycard Tsc2 Ptpn6 Wee2 Lats2 Cdkn1a Cdkn1b Spry1 Hmgcr Sfrp2 Tfap4 Mapk8ip1 Pkib Ptpn5 Nup62 Kat2b Dusp10 Gsk3b Inca1 Lats1 Sfrp1 Adipoq Cdk5rap2 Cdk5rap3 Hipk3
Sfrp5 Apc Gadd45a Spry2 Pdcd4 Spry4 Dusp7 Inppl1 Aida Fem1a Cdkn2a Lyn Stk38 Ptprj Men1 Fbxo7 Nolc1 Paqr3 Nf1 Trp73 Ptpn22 Cdk5rap1 Dnaja1 Agt Casp3
Dtnbp1 Mapk7 Cav1 Nppa Cdkn2c Cd300a Rgs14 Ptpn1 Pkia

Gene set: GOBP_NEGATIVE_REGULATION_OF_PROTEIN_SERINE_THREONINE_KINASE_ACTIVITY
negative regulation of protein serine/threonine kinase activity
Exact source: GO:0071901
